GO term: trachea development
Species: Canis lupus familiaris
Database: Gene Ontology annotations
Description: The process whose specific outcome is the progression of a trachea over time, from its formation to the mature structure. The trachea is the portion of the airway that attaches to the bronchi as it branches.
Identifier: GO:0060438
Parent terms: is a animal organ development; part of respiratory system development
Aspect: biological process
Evidence codes: IEA electronic annotation

Genes annotated directly (1):
- FOXF1 (forkhead box F1): involved in, IEA
